Organism: Caenorhabditis elegans
Source: WormEnrichr library Coexpression Predicted GO Biological Process 2018
Set type: genes predicted for the term from their co-expression with genes already linked to it

Genes (156):
ulp-2, tdpt-1, inx-14, pold-1, msh-6, dscc-1, unc-71, meg-4, ima-2, clk-2, mel-28, lin-54, exo-3, isw-1, srgp-1, daz-1, gpd-1, apx-1, sun-1, spn-4, ntl-2.2, pup-2, cec-10, mrp-4, zif-1,
mex-6, rga-3, meg-3, Y57A10A.31, zwl-1, cye-1, meg-1, abi-1, puf-5, npp-3, K12D12.5, chl-1, mut-7, ints-2, pgap-1, mex-5, atx-3, snpc-1.2, gpd-4, fsn-1, ergo-1, zyg-9, tim-1, plk-1, tpxl-1,
egg-5, puf-6, cgh-1, rsa-2, puf-8, ari-1.4, pie-1, egg-4, cdt-2, hcp-4, cpg-1, zyg-11, wee-1.3, mrp-7, smc-4, T12C9.7, ima-1, uba-1, scc-1, puf-3, tbc-20, cyp-31A2, sqv-5, npp-8, nos-1,
usip-1, cdc-48.1, rpn-2, mex-1, orc-1, cyp-31A3, pole-1, ced-9, nos-3, rme-2, sip-1, gld-1, ced-3, marc-3, mes-4, npp-9, gld-3, meg-2, par-3, daf-18, icp-1, klp-19, sup-17, glp-1, hat-1,
cdc-25.1, pig-1, glh-2, gon-4, chin-1, smgl-2, cpar-1, mes-1, sep-1, gld-4, spd-2, oma-2, hmg-12, hira-1, such-1, dna-2, hpr-17, lex-1, let-99, hop-1, cpb-3, zipt-7.1, kca-1, inx-22, kin-4,
mcm-10, ani-1, rnp-8, xpf-1, npp-7, lem-4, mre-11, ifet-1, nasp-2, rcor-1, cyk-4, plk-2, ufd-3, hsr-9, npp-14, samp-1, elli-1, npp-10, gfat-2, wago-4, drp-1, dog-1, ect-2, zyg-12, him-1,
hrde-1, hcp-1, chk-1, tbc-2, gla-3, gon-14

Gene set: mitotic cytokinesis (GO:0000281)
